GO term: social behavior
Species: Homo sapiens
Database: Gene Ontology annotations
Description: Behavior directed towards society, or taking place between members of the same species. Occurs predominantly, or only, in individuals that are part of a group.
Identifier: GO:0035176
Synonyms: social behaviour
Parent terms: is a behavior; is a biological process involved in intraspecies interaction between organisms
Aspect: biological process
Evidence codes: IDA direct assay; IEA electronic annotation; IGI genetic interaction; IMP mutant phenotype; ISS sequence or structural similarity; NAS non-traceable author statement

Genes annotated directly (17):
- CNTNAP2 (contactin associated protein 2): involved in, IMP PMID:18179893; IMP PMID:19896112
- CX3CR1 (C-X3-C motif chemokine receptor 1): involved in, ISS (occurs in infant stage; occurs in adult organism); IEA
- DRD3 (dopamine receptor D3): involved in, NAS PMID:12860355
- DRD4 (dopamine receptor D4): involved in, NAS PMID:11126393; NAS PMID:11409696
- NLGN3 (neuroligin 3): involved in, IMP PMID:12669065; ISS
- NLGN4X (neuroligin 4 X-linked): involved in, IMP PMID:12669065; IMP PMID:19726642
- NLGN4Y (neuroligin 4 Y-linked): involved in, IMP PMID:18628683
- NRXN1 (neurexin 1): involved in, IMP PMID:17034946; IMP PMID:18057082; IMP PMID:19896112; IEA
- NRXN2 (neurexin 2): involved in, IMP PMID:21424692; IEA
- NRXN3 (neurexin 3): involved in, IGI with NRXN3 PMID:22209245; IEA
- OXT (oxytocin/neurophysin I prepropeptide): involved in, IDA PMID:15931222; IDA PMID:20538951; IDA PMID:21220339; IEA
- OXTR (oxytocin receptor): involved in, IDA PMID:19934046; IDA PMID:20647384; IDA PMID:21896752; IDA PMID:22123970; 3 more
- PTEN (phosphatase and tensin homolog): involved in, ISS PMID:16675393
- SHANK1 (SH3 and multiple ankyrin repeat domains 1): involved in, IMP PMID:22503632; IEA
- SHANK2 (SH3 and multiple ankyrin repeat domains 2): involved in, IMP PMID:20473310; IEA
- SHANK3 (SH3 and multiple ankyrin repeat domains 3): involved in, IMP PMID:17173049; IMP PMID:21378602; ISS; IEA
- TREM2 (triggering receptor expressed on myeloid cells 2): acts upstream of positive effect, IMP PMID:29752066 | involved in, IEA

Genes annotated directly: involved in, ISS (5):
CHRNB2, MKKS, RPTOR, SEPTIN5, TBX1

Genes annotated directly: involved in, IEA (9):
- AVP (arginine vasopressin)
- AVPR1A (arginine vasopressin receptor 1A)
- CRH (corticotropin releasing hormone)
- DLG4 (discs large MAGUK scaffold protein 4)
- EN1 (engrailed homeobox 1)
- GRP (gastrin releasing peptide)
- KCNQ1 (potassium voltage-gated channel subfamily Q member 1)
- NLGN2 (neuroligin 2)
- UCN (urocortin)

Genes annotated directly: involved in, ISS; IEA (9):
- PTCHD1 (patched domain containing 1)
- NPAS4 (neuronal PAS domain protein 4)
- GRPR (gastrin releasing peptide receptor)
- MAPK8IP2 (mitogen-activated protein kinase 8 interacting protein 2)
- ATXN1 (ataxin 1)
- CIC (capicua transcriptional repressor)
- GRID1 (glutamate ionotropic receptor delta type subunit 1)
- EIF4EBP2 (eukaryotic translation initiation factor 4E binding protein 2)
- ATXN1L (ataxin 1 like)
